decreased T-helper 17 cell number
Mus musculus, Mouse Genome Informatics, Mammalian Phenotype annotations of single-gene genotypes

reduced number of CD4-positive, alpha-beta T cells with the phenotype RORgamma-t-positive that produces IL-17

Identifier: MP:0010220
Synonyms: decreased helper T cell type 17 number; decreased Th17 cell number; decreased Th17 T cell number; decreased Th17 T lymphocyte number; decreased Th17 T-cell number; decreased Th17 T-lymphocyte number
Parent terms: is a decreased CD4-positive, alpha-beta T cell number; is a abnormal T-helper 17 cell number; is a decreased T-helper cell number

Genes whose perturbation gives this phenotype (8):
- Mir155 (microRNA 155): Mir155<tm1.1Rsky>/Mir155<tm1.1Rsky> PMID:26163372
- Arid5a (AT-rich interaction domain 5A): Arid5a<tm1Rnis>/Arid5a<tm1Rnis> PMID:23676272
- Slc1a5 (solute carrier family 1 (neutral amino acid transporter), member 5): Slc1a5<tm1Tac>/Slc1a5<tm1Tac> PMID:24792914
- Batf (basic leucine zipper transcription factor, ATF-like): Batf<tm1.1Ejt>/Batf<tm1.1Ejt> PMID:20421391
- Zranb1 (zinc finger, RAN-binding domain containing 1): Zranb1<tm1d(EUCOMM)Hmgu>/Zranb1<tm1d(EUCOMM)Hmgu> PMID:26808229
- Siglech (sialic acid binding Ig-like lectin H): Siglech<tm1.1Ksat>/Siglech<tm1.1Ksat> PMID:22177923
- Cd274 (CD274 antigen): Cd274<tm1Lpc>/Cd274<tm1Lpc> PMID:21061440
- Cd5 (CD5 antigen): Cd5<tm1.1Chra>/Cd5<tm1.1Chra> PMID:22904299
